# ubiquitin-like protein ligase binding

Organism: Saccharomyces cerevisiae S288C
Source: Gene Ontology annotations
Aspect: molecular function
Evidence codes: IBA biological aspect of ancestor

Binding to a ubiquitin-like protein ligase, such as ubiquitin-ligase.

Genes annotated directly (1):
- SMT3 (SUMO family protein SMT3): enables, IBA

Further genes annotated to more specific terms (19):
YDR131C RIM8 RPT1 ART10 CUL3 ART5 ROD1 RPT4 RTT101 ROG3 RPT6 RPN2 ALY2 ALY1 ECM21 CSR2 SNA3 CDC53 LDB19

Identifier: GO:0044389
Synonyms: E3 protein ligase binding; small conjugating protein ligase binding
Parent terms: is a enzyme binding
Child terms with annotated genes: ubiquitin protein ligase binding (19)
